4-oxoproline reductase activity
Mus musculus, Gene Ontology annotations

Catalysis of the reaction: 4-hydroxy-L-proline + NAD+ = 4-oxoproline + NADH + H+.

Identifier: GO:0016617
Synonyms: hydroxy-L-proline oxidase activity
Parent terms: is a oxidoreductase activity, acting on the CH-OH group of donors, NAD or NADP as acceptor
Aspect: molecular function
Evidence codes: IEA electronic annotation; ISO sequence orthology; ISS sequence or structural similarity

Genes annotated directly (1):
- Bdh2 (3-hydroxybutyrate dehydrogenase, type 2): enables, IEA; ISS; ISO
